MP_ABNORMAL_MYOCARDIAL_FIBER_SIZE
Mus musculus, MSigDB 2026.2.Mm, Mammalian Phenotype Ontology

any anomaly in the size of the terminally differentiated, non-proliferative, cardiac muscle fibers, the multinucleated muscle cells of the heart

Exact source: MP:0015064

Members (77):
- 3425401B19Rik (RIKEN cDNA 3425401B19 gene)
- Aars1 (alanyl-tRNA synthetase 1)
- Actc1dt (actin, alpha, cardiac muscle 1 divergent transcript)
- Akt1 (Akt serine/threonine kinase 1)
- Atpaf1 (ATP synthase mitochondrial F1 complex assembly factor 1)
- Cacna1c (calcium channel, voltage-dependent, L type, alpha 1C subunit)
- Cdkn1b (cyclin dependent kinase inhibitor 1B)
- Cmtm3 (CKLF-like MARVEL transmembrane domain containing 3)
- Cox14 (cytochrome c oxidase assembly protein 14)
- Csrp2 (cysteine and glycine-rich protein 2)
- Csrp3 (cysteine and glycine-rich protein 3)
- Cxadr (coxsackie virus and adenovirus receptor)
- Cyp11b2 (cytochrome P450, family 11, subfamily b, polypeptide 2)
- Ddr2 (discoidin domain receptor family, member 2)
- Des (desmin)
- Dnm1l (dynamin 1-like)
- Dusp14 (dual specificity phosphatase 14)
- Ecsit (ECSIT signalling integrator)
- Emd (emerin)
- Epo (erythropoietin)
- Erp44 (endoplasmic reticulum protein 44)
- Esr2 (estrogen receptor 2 (beta))
- Fam120b (family with sequence similarity 120, member B)
- Foxm1 (forkhead box M1)
- Gas2l3 (growth arrest-specific 2 like 3)
- Gata5 (GATA binding protein 5)
- Gpld1 (glycosylphosphatidylinositol specific phospholipase D1)
- Hbegf (heparin-binding EGF-like growth factor)
- Hsd11b2 (hydroxysteroid 11-beta dehydrogenase 2)
- Ier3 (immediate early response 3)
- Kcnj8 (potassium inwardly-rectifying channel, subfamily J, member 8)
- Klf15 (Kruppel-like transcription factor 15)
- Kras (Kras proto-oncogene, GTPase)
- Lama4 (laminin, alpha 4)
- Lamp2 (lysosomal-associated membrane protein 2)
- Lemd2 (LEM domain containing 2)
- Lep (leptin)
- Lepr (leptin receptor)
- Lmna (lamin A)
- Lrrc10 (leucine rich repeat containing 10)
- Ltbp4 (latent transforming growth factor beta binding protein 4)
- Lztr1 (leucine-zipper-like transcriptional regulator, 1)
- Mir214 (microRNA 214)
- Mir503hg (Mir503, Mir351, and Mir322 host gene)
- Mlip (muscular LMNA-interacting protein)
- Mrgprd (MAS-related GPR, member D)
- mt-Co1 (cytochrome c oxidase I, mitochondrial)
- Mybpc3 (myosin binding protein C, cardiac)
- Myh10 (myosin, heavy polypeptide 10, non-muscle)
- Myh6 (myosin, heavy polypeptide 6, cardiac muscle, alpha)
- Myl2 (myosin, light polypeptide 2, regulatory, cardiac, slow)
- Mylk3 (myosin light chain kinase 3)
- Myoz2 (myozenin 2)
- Nebl (nebulette)
- Nek6 (NIMA (never in mitosis gene a)-related expressed kinase 6)
- Phip (pleckstrin homology domain interacting protein)
- Pla2g4a (phospholipase A2, group IVA (cytosolic, calcium-dependent))
- Ppp3r1 (protein phosphatase 3, regulatory subunit B, alpha isoform (calcineurin B, type I))
- Ptpn11 (protein tyrosine phosphatase, non-receptor type 11)
- Raf1 (Raf1 proto-oncogene, serine/threonine kinase)
- Rreb1 (ras responsive element binding protein 1)
- Scn5a (sodium channel, voltage-gated, type V, alpha)
- Sirt7 (sirtuin 7)
- Slc6a6 (solute carrier family 6 (neurotransmitter transporter, taurine), member 6)
- Sod2 (superoxide dismutase 2, mitochondrial)
- Sos1 (SOS Ras/Rac guanine nucleotide exchange factor 1)
- Synm (synemin, intermediate filament protein)
- Tatdn1 (TatD DNase domain containing 1)
- Tbc1d25 (TBC1 domain family, member 25)
- Tmem11 (transmembrane protein 11)
- Ttn (titin)
- Uvrag (UV radiation resistance associated gene)
- Vav2 (vav guanine nucleotide exchange factor 2)
- Vav3 (vav guanine nucleotide exchange factor 3)
- Vegfa (vascular endothelial growth factor A)
- Xirp1 (xin actin-binding repeat containing 1)
- Xirp2 (xin actin-binding repeat containing 2)
